# GOBP_WYBUTOSINE_BIOSYNTHETIC_PROCESS

Organism: Homo sapiens
Source: MSigDB 2026.2.Hs, GO biological process

wybutosine biosynthetic process

Members (6):
- TYW2 (tRNA wybutosine-synthesizing protein 2)
- TYW5 (tRNA-yW synthesizing protein 5)
- TYW3 (tRNA-yW synthesizing protein 3 homolog)
- LCMT2 (leucine carboxyl methyltransferase 2)
- TYW1B (tRNA-yW synthesizing protein 1 homolog B)
- TYW1 (tRNA-yW synthesizing protein 1 homolog)

Exact source: GO:0031591
